# ZNF202 (zinc finger protein 202)

Organism: Homo sapiens
Source: ChEA3 tissue library, hematopoietic
Content: genes co-expressed with the factor in samples of this tissue

Co-expressed genes (300):
CTC-550B14.10 PUDPP1 RP4-614O4.11 RP11-487I5.4 HEY1 RTN1 RP4-730K3.3 RP11-267N12.2 ICE2P1 DNAAF3 ADGRL3 CREB3 GALNT13 MT1DP CTD-3138B18.4 CTB-152G17.5 RPL17P40 WASHC5 AC011998.4 HEBP2 PTPN21 RAB28P5 CLSTN3 LRP5L DHX38
RP11-927P21.7 MCTS2 NDUFAF4P1 TRERF1 WNT2B TNFRSF4 AC090286.2 GPN1 ZNF275 ARF1P2 IP6K1 RP11-1277A3.2 RP11-391J13.1 HTR2A CEP68 KCNQ5 ELOVL7 VPS16 ABCC6P1 MEAK7 RP11-175E9.2 LZTR1 FSAF1 ENPP5 BX255923.2
MPP3 RP11-98D18.7 GPR52 RP11-311H10.7 RP11-129O7.2 MESP1 TBKBP1 MPL MTHFSD SLX9P1 GCNT4 RP11-409C19.2 TARDBPP1 CDO1 PCDH8 ASB14 CRABP1 ABCB4 HOOK1 RP11-798K23.5 NSDHL TRBVA C9orf72 MRPS21P2 SEC23B
RP11-55J15.2 USP46 CCNG1 RP11-114H7.2 FAM86B1 TSPAN9 SLX4IP CENPL CFAP144 TP53TG3B LZTS2 STK38L MPZ ISCA1P2 RP11-122G18.9 MAML2 DUXAP5 ILKAP CHRND TRAJ44 DCAF4L1 TPD52L2 MAGIX CPSF3 MYH16
SFXN3 SLC2A9 IVD CTD-2616J11.15 MYL11 USP9X TRAV21 CCDC92B RP11-203I16.7 RP11-717K11.2 LARP4 CELA1 PIP5K1C RP11-816B4.1 TRIM5 ACTRT3 ALDOC MAST4 PI4KB GOLGA5 SLC35F2 ZNF410 LAPTM4B CCDC102B TBC1D23
ESAM HARBI1 RPS15AP16 OR7G2 ITFG2 LGALS3BP GS1-115M3.4 CNIH1 ATP6V0E1P4 RP11-927P21.9 RPL23AP46 HMGCR RP11-795F19.5 SSH3 RP11-161H23.10 RP11-388K12.3 PHACTR2 C10orf88 OR9G3P OR4E2 SLC9C2 HMGB3P7 KB-1517D11.2 DYNC2I2 OR9H1
TRAPPC9 MSTO1 RP11-894J14.5 PIP4K2B TRPM7 RP11-335G20.7 XXBAC-BPG34I8.3 CDK5 COQ2 SLC67A1 GTF2IP14 RBM39 MRPL13 PPP1R11 IFITM8P GLP1R GTF2IP5 TOM1 FBXO30 RP4-590F24.1 COX5AP2 SLC5A7 CYBC1 INPP1 SAMD14
ABT1 WDR47 PDZPH1P NPM1P29 TP53TG3 ULK4P2 RP11-501C14.9 DUXB ZDHHC14 ZNF140 RP3-366N23.4 MPG EIPR1 OLFM3 DIXDC1 AP1B1 ASCC3 RNF5P1 PLPP4 AC011753.6 RRN3P2 COIL RPL23AP63 TOX3 RPL37P6
GLYCTK RP11-472I20.5 FKTN FLYWCH2 TMX2 ELMO1 RARG SLC35B2 GNAS EEIG2 CD109 AC098831.4 EFNA1 RP11-116B19.2 LTBR GCSHP5 DDAH1 LARS2 NPM1P39 ODF1 HSD17B14 TWF2 FAM156A CRHBP HAX1
OFCC1 EAF1 NFKBIE TP53BP1 LOC401913 GRK4 RP11-404K5.2 RP11-355K23B.1 PIK3C2G RP11-395M19.1 RP11-435F17.3 CNOT6 MARCHF5 SCGB2B3P ZBTB43 DUXAP7 MAN2A2 CTR9 DPH7 SEC22B RP11-528A10.1 GSTA9P SHLD2 SLC25A27 GTPBP1
ATP1B1P1 ADAT2 DECR1 SAMD11P1 CFP WWOX RP11-571F15.3 PAGR1 PIN4 DCAF5 MVK NOL4L RGS2 MYSM1 SETBP1 SDCBP SDCBPP1 ME3 RPL23AP64 EIF3C EVA1B TP53TG3C ACOT6 TXLNG NYAP1
SFXN2 CSDE1 NRIP2 RFESDP1 GET1 BEND3P3 NIF3L1 JPH3 ASB12 RPL23AP92 RP11-307F22.2 WNT10A RP11-179G8.1 HMGB3P2 LRPAP1 NRIP1 COA4 ICMT CSNK1A1 METTL15P1 MTHFD1L TAFA3 SKIDA1 NSMCE4A HNRNPKP4
